ZNF141 (zinc finger protein 141)
Homo sapiens, ChEA3 tissue library, circulatory

Content: genes co-expressed with the factor in samples of this tissue

Co-expressed genes (300):
TUT4, CTD-2554C21.2, CCDC66, C8orf34, RALGAPA1, DELEC1, ZNF347, MTO1, CDKL5, CCDC30, FAM47E, AC024560.3, ELF2, ZNF791, WHAMMP3, KMT2C, ZNF529, GOLGA2P5, KIAA2012, OLA1P3, ZNF44, PPP5D1P, GABPB2, ZNF519, C4BPB,
RP11-455G16.1, ZNF546, ZNF675, PTGR2, HLA-L, ZNF814, SNX13, BRAF, GALR1, ZNF445, AGO3, ACSBG1, ZNF37BP, EFCAB5, EFCAB13, RASEF, ZNF91, MUC20, RP11-33B1.1, BCLAF3, SHPRH, GLB1L3, PDE7A, KLRD1, IYD,
SPATA6L, ZNF638, CYB5R5, ALG11, CAPS2, CCDC125, CEP350, NPAP1, ZNF506, ZNF283, POLR1HASP, RP11-453N18.1, RNPC3, RORA, AKR1B15, SYNE2, CBLB, CYB5R4, ARID2, SERPINA10, ACSM2A, CFLAR, HELB, B4GALNT2, HIPK3,
NPIPB4, DDX50P1, TMEM116, PPP2R2B, PCDHA4, CRLF3, LHFPL5, AKAP13, CPN2, CTD-2311M21.2, STK33, RAB21, FAM135A, KANSL1L, C12orf76, TLL2, ZNF429, TEX9, PRDM5, C2orf92, AC008072.1, RP11-153M7.3, ZNF611, RDH16, SPEF2,
USP15, TRAPPC3L, SFMBT2, MYSM1, INO80D, PTBP2, ATAD2B, ACADSB, ZNF154, MTRFR, KIAA0825, CCDC7, ERVW-1, ZNF555, ZNF562, TET2, EFCAB6, NXNL2, TTC34, C6orf163, TMC2, RP11-646I6.3, CFL1P1, DPY19L2P2, HMBOX1,
ZNF233, ARHGAP26, TMEM236, CHRNA2, ZNF788P, TMEM161B, EPPIN, ADCY2, ZBTB25, VNN3P, ZNF670-ZNF695, AK9, ASH1L, ZNF431, SCAPER, GADL1, AL023806.1, RP11-484L7.2, ARHGAP15, IGFL4, ATXN7, USF3, TIGD1, ACOT11, FGF13,
AP3B2, ZNF37A, SMG1, SACK1F, SSBP2, N4BP2L2, ANKLE1, ZNF615, ZFP14, BRWD1, ZNF383, SNX29P2, HELZ, APOL4, ST8SIA5, GCSAML, DYNAP, LPP, TRIM52, SETD2, PRRG4, KDM7A, UNC80, ZNF774, CYP46A1,
MAGI2, ZNF808, TTBK2, ZBTB44, USP37, UNC13C, AP000769.1, KCNB1, POLK, GTF2IP7, ODF2L, XRN1, ZNF667, DDHD1, CCDC122, RGMA, ADH4, ZNF587B, ZNF480, ZNF292, GPR155, CCDC83, FYB2, STK3, EYS,
CD180, HTN1, ASPA, PDE6A, REL, AC073333.1, GPATCH2L, KCNJ13, RGSL1, ZNF264, ZFYVE16, ARHGAP5, SPN, ZNF136, CECR7, C4orf36, UBN2, SMG1P3, ZNF708, MAK, SLC27A5, NIBAN3, ZNF483, ZNF471, BAZ2B,
RP11-386I23.1, MKLN1, RP5-1063M23.3, BMS1P1, ZDHHC15, LRCH3, ZNF382, RP11-9J18.1, PRDM7, POC1B, PLGLB1, PHIP, AKAP9, RICTOR, ZNF440, NPAT, TPH2, AP002962.1, ASB4, PATL2, SAMD8, ZC3H6, TC2N, CLEC4E, RP3-449O17.1,
PLEKHA5, STARD9, C9orf72, MYO1F, RP11-226E21.4, KCNV1, SLC14A2, SCAF11, MED13, NWD1, CTCFL, RPAP2, POU5F2, AC009060.1, ACSM2B, LRRTM2, ZNF782, REV3L, COA1, MBD5, CCDC148, LINC02898, CCDC171, DENND4A, NOPCHAP1,
POU2F1, FAM221A, MPPED2, JMJD1C, ADGRG2, ZNF793, ZNF800, SMC5, GPR82, KLF8, SGK3, C2orf81, NIPBL, ZNF736, RP11-44F14.1, LYST, ADGB, ZNF644, REPS2, SETDB2, RP11-308D16.2, BEST3, ZNF564, RP11-274B21.1, AC092881.1
